Organism: Rattus norvegicus
Source: Gene Ontology annotations
Aspect: cellular component
Evidence codes: IBA biological aspect of ancestor; IEA electronic annotation; ISO sequence orthology

Genes annotated directly (2):
- Gh1: part of, ISO
- Ghr: part of, IBA; IEA; ISO

GO term: growth hormone receptor complex
A receptor complex that consists of two identical subunits and binds growth hormone.
Identifier: GO:0070195
Parent terms: is a signaling receptor complex
